Organism: Homo sapiens
Source: ScType database
Tissue: Eye

Expressed markers (10):
- ANTXR2 (ANTXR cell adhesion molecule 2)
- COL10A1 (collagen type X alpha 1 chain)
- EFEMP1 (EGF-like fibulin extracellular matrix protein 1)
- LAMA2 (laminin subunit alpha 2)
- SNTB1 (syntrophin beta 1)
- TCF7L2 (transcription factor 7 like 2)
- TGFBR1 (transforming growth factor beta receptor 1)
- TMEM98 (transmembrane protein 98)
- VIPR2 (vasoactive intestinal peptide receptor 2)
- ZIC2 (Zic family zinc finger 2)

Cell type: Extracellular matrix cells, Eye
